Organism: Homo sapiens
Source: MSigDB 2026.2.Hs, WikiPathways

Members (64):
- ADAM10 (ADAM metallopeptidase domain 10)
- BRINP1 (BMP/retinoic acid inducible neural specific 1)
- CASP7 (caspase 7)
- CEP19 (centrosomal protein 19)
- CEP350 (centrosomal protein 350)
- CEP43 (centrosomal protein 43)
- DLG1 (discs large MAGUK scaffold protein 1)
- DYNC2H1 (dynein cytoplasmic 2 heavy chain 1)
- DYNC2I1 (dynein 2 intermediate chain 1)
- DYNC2I2 (dynein 2 intermediate chain 2)
- DYNC2LI1 (dynein cytoplasmic 2 light intermediate chain 1)
- DYNLL1 (dynein light chain LC8-type 1)
- DYNLL2 (dynein light chain LC8-type 2)
- DYNLRB1 (dynein light chain roadblock-type 1)
- DYNLRB2 (dynein light chain roadblock-type 2)
- DYNLT1 (dynein light chain Tctex-type 1)
- DYNLT2B (dynein light chain Tctex-type 2B)
- DYNLT3 (dynein light chain Tctex-type 3)
- FBXO45 (F-box protein 45)
- FBXW7 (F-box and WD repeat domain containing 7)
- FNDC8 (fibronectin type III domain containing 8)
- GRIA1 (glutamate ionotropic receptor AMPA type subunit 1)
- H2BC21 (H2B clustered histone 21)
- HAMP (hepcidin antimicrobial peptide)
- HFE (homeostatic iron regulator)
- HIF1A (hypoxia inducible factor 1 subunit alpha)
- JUN (Jun proto-oncogene, AP-1 transcription factor subunit)
- MAD2L1BP (MAD2L1 binding protein)
- MCRS1 (microspherule protein 1)
- MELTF (melanotransferrin)
- MYC (MYC proto-oncogene, bHLH transcription factor)
- MYCBP2 (MYC binding protein 2)
- NCBP1 (nuclear cap binding protein subunit 1)
- NCBP2 (nuclear cap binding protein subunit 2)
- NF2 (NF2, moesin-ezrin-radixin like (MERLIN) tumor suppressor)
- NRROS (negative regulator of reactive oxygen species)
- PAK2 (p21 (RAC1) activated kinase 2)
- PCYT1A (phosphate cytidylyltransferase 1A, choline)
- PIGM (phosphatidylinositol glycan anchor biosynthesis class M)
- PIGX (phosphatidylinositol glycan anchor biosynthesis class X)
- PIGZ (phosphatidylinositol glycan anchor biosynthesis class Z (Gwada blood group))
- PIK3R3 (phosphoinositide-3-kinase regulatory subunit 3)
- PXN (paxillin)
- RABL2A (RAB, member of RAS oncogene family like 2A)
- RABL2B (RAB, member of RAS oncogene family like 2B)
- RNF168 (ring finger protein 168)
- RNF8 (ring finger protein 8)
- SENP5 (SUMO specific peptidase 5)
- SIRT1 (sirtuin 1)
- SLC40A1 (solute carrier family 40 member 1)
- SLC51A (solute carrier family 51 member A)
- SLC51B (SLC51 subunit beta)
- SMCO1 (single-pass membrane protein with coiled-coil domains 1)
- STAT5A (signal transducer and activator of transcription 5A)
- STAT5B (signal transducer and activator of transcription 5B)
- TF (transferrin)
- TFRC (transferrin receptor)
- TGFB1 (transforming growth factor beta 1)
- TM4SF19 (transmembrane 4 L six family member 19)
- UBE2N (ubiquitin conjugating enzyme E2 N)
- UBXN7 (UBX domain protein 7)
- WDR53 (WD repeat domain 53)
- ZDHHC19 (zDHHC palmitoyltransferase 19)
- ZNF76 (zinc finger protein 76)

Gene set: WP_3Q29_COPY_NUMBER_VARIATION_SYNDROME
3q29 copy number variation syndrome
Exact source: WP4906
